Organism: Homo sapiens
Source: Gene Ontology annotations
Aspect: biological process
Evidence codes: IDA direct assay; IEA electronic annotation; IEP expression pattern; IMP mutant phenotype; ISS sequence or structural similarity

Genes annotated directly (4):
- CD34 (CD34 molecule): involved in, IEP PMID:17261663; IDA PMID:9815891
- ISL1 (ISL LIM homeobox 1): involved in, ISS; IEA
- LILRA2 (leukocyte immunoglobulin like receptor A2): involved in, IMP PMID:22479404
- TSLP (thymic stromal lymphopoietin): involved in, IMP PMID:17242164

GO term: positive regulation of granulocyte colony-stimulating factor production
Any process that activates or increases the frequency, rate, or extent of production of granulocyte colony-stimulating factor.
Identifier: GO:0071657
Synonyms: positive regulation of colony stimulating factor 3 (granulocyte) production; positive regulation of CSF3 production; positive regulation of filgrastim production; positive regulation of G-CSF production; positive regulation of granulocyte colony stimulating factor production; positive regulation of lenograstim production
Parent terms: is a regulation of granulocyte colony-stimulating factor production; is a positive regulation of macrophage colony-stimulating factor production
Regulates: positively regulates granulocyte colony-stimulating factor production
